Cell type: Glomus cells
Species: Homo sapiens
Database: PanglaoDB

Canonical markers (28):
MMP9, HMOX2, TH, ABCC8, COXFA4L2, GJA1, NOS1, EPAS1, KCNK3, ASIC1, KCNK9, GFRA2, CTH, IL1R1, PHOX2B, COX4I2, TNFRSF1A, CBS, IL6ST, GFRA1, ASIC3, CALD1, VIM, KCNJ11, COL4A1,
GAP43, KCNJ8, DRD2
